Postmitotic nuclear pore complex (NPC) reformation
Rattus norvegicus, Reactome, Enrichment Map gene sets

Identifier: R-RNO-9615933.1
Note: members projected from human orthologs

Genes (21):
- Nup85 (nucleoporin 85)
- Nup107 (nucleoporin 107)
- Nup133 (nucleoporin 133)
- Ran (RAN, member RAS oncogene family)
- Rangap1 (RAN GTPase activating protein 1)
- Sec13 (SEC13, nuclear pore and COPII component)
- Ndc1 (NDC1 transmembrane nucleoporin)
- Nup43 (nucleoporin 43)
- Nup98 (nucleoporin 98 and 96 precursor)
- Pom121 (POM121 transmembrane nucleoporin)
- Rcc1 (regulator of chromosome condensation 1)
- Nup93 (nucleoporin 93)
- Nup37 (nucleoporin 37)
- Nup155 (nucleoporin 155)
- Ahctf1 (AT hook containing transcription factor 1)
- Nup35 (nucleoporin 35)
- Nup205 (nucleoporin 205)
- Sumo1 (small ubiquitin-like modifier 1)
- Nup160 (nucleoporin 160)
- Ube2i (ubiquitin-conjugating enzyme E2I)
- Nup188 (nucleoporin 188)
